microRNA set: AAGUUGC
Species: Homo sapiens
Database: miEAA, miRBase Seed family mature

microRNAs (1):
hsa-miR-495-5p
